FLT3 (fms related receptor tyrosine kinase 3)
Homo sapiens, KEA3, Cheng.PPI library

Content: binding partners compiled by Cheng and colleagues

Interacting proteins (16):
- FIZ1 (FLT3 interacting zinc finger 1)
- PTPN12 (protein tyrosine phosphatase non-receptor type 12)
- IKBKG (inhibitor of nuclear factor kappa B kinase regulatory subunit gamma)
- CBLB (Cbl proto-oncogene B)
- HSP90AA1 (heat shock protein 90 alpha family class A member 1)
- PTPN11 (protein tyrosine phosphatase non-receptor type 11)
- PIK3R1 (phosphoinositide-3-kinase regulatory subunit 1)
- SH3BP2 (SH3 domain binding protein 2)
- PTPN6 (protein tyrosine phosphatase non-receptor type 6)
- SIAH1 (siah E3 ubiquitin protein ligase 1)
- UBE2L6 (ubiquitin conjugating enzyme E2 L6)
- GRB2 (growth factor receptor bound protein 2)
- NCK1 (NCK adaptor protein 1)
- SIRT2 (sirtuin 2)
- INPP5D (inositol polyphosphate-5-phosphatase D)
- SOCS1 (suppressor of cytokine signaling 1)
